# nephrotic syndrome type 11

Organism: Caenorhabditis elegans
Source: Alliance of Genome Resources disease annotations
Evidence codes: IEA electronic annotation

A familial nephrotic syndrome characterized by onset in the first decade of life of steroid resistant progressive renal disease that has material basis in homozygous or compound heterozygous mutation in the NUP107 gene on chromosome 12q15.

Associated genes (1):
- npp-5 (Nuclear pore complex protein 5): implicated via orthology, IEA based on NUP107 (Hsa)

Identifier: DOID:0080385
Synonyms: NPHS11
Parent terms: is a autosomal recessive disease; is a familial nephrotic syndrome
